Organism: Homo sapiens
Source: Harmonizome dataset Phosphosite Textmining Biological Term Annotations
Set type: biological term
Association: protein-biological term associations by occurrence of biological term in abstracts of publications describing phosphosite on protein
Measurement: association by text-mining

Genes (493):
AATF ABL1 ACACA ACIN1 ACVR1B ADD1 ADD2 ADK ADRB2 AGTR1 AHR AIP AKAP12 AKT1 AKT2 AKTIP ALK ANP32B ANTXR1 ANTXR2 ANXA1 ANXA2 APBB2 APC APP
AQP1 AQP2 AQP5 AQP9 AR ARFGEF1 ARHGDIA ARHGEF7 ARRB1 ATF1 ATF2 ATM ATP1A1 BACH1 BAD BANP BAX BCL10 BCL2 BCL2L1 BCL2L11 BCR BLVRA BORA BRAF
BTK C2CD5 C5AR2 CACNB2 CACNG2 CACYBP CAMK2A CAMK2B CARM1 CAV1 CAV2 CBL CBLB CBY1 CCNB1 CCND1 CCND2 CD44 CD5 CDC25B CDC25C CDC6 CDH2 CDK1 CDK2
CDK5 CDKN1A CDKN1B CDKN2D CEBPA CEBPB CFL1 CHEK1 CHEK2 CHN2 CHRNA4 CHUK CIC CITED1 CKAP4 CREB1 CRHR1 CRK CRTC2 CRYAB CSF2RB CSRP1 CSRP2 CTNNB1 CTTN
CUL5 DAB2 DAPP1 DBI DDX5 DEF6 DGKA DGKD DNM1L DOK1 DRD1 DROSHA DUSP5 DYRK1A EEF2 EEF2K EGFR EIF6 ELK1 ENAH EP300 ERBB2 ERBB3 ESR1 ETS2
ETV6 EZR FAS FBXW8 FGB FGD1 FGF2 FGFR1 FGFR3 FLNA FLOT2 FLT1 FLT3 FOS FOXO1 FOXO3 FOXO4 FOXO6 FTH1 FUS FXYD1 G6PD GAB1 GAP43 GAPDH
GATA2 GATA4 GEM GJA1 GP1BB GRB2 GRIA1 GRIN2A GRIN2B GRK2 GRK5 GRM5 GSK3A GSK3B GSN GSTA4 GTF2I GYS1 GYS2 H2AX H3C1 HCLS1 HDAC5 HMGB1 HSF1
HSPB1 IFI16 IGF2BP1 IKBKB IKBKG IL10RA IL1A IL6ST ILF3 ILK INCENP INSR IRF3 IRF5 IRF7 IRS1 ITGB3 ITGB4 JAK1 JAK2 JUN KARS1 KAT5 KDR KIDINS220
KLF10 KLF16 KRAS LASP1 LCK LCP1 LGALS3 LIFR LIMK1 LIMK2 LIPE LPXN LRP6 LYL1 LYN MAP2K1 MAP2K2 MAP2K4 MAP2K5 MAP3K11 MAP3K14 MAP3K7 MAPK1 MAPK10 MAPK14
MAPK3 MAPK7 MAPK8 MAPKAPK2 MAPT MARCKS MARS1 MDM2 MDM4 MEFV MIP MRTFA MSN MTOR MYC MYL12B MYL7 MYL9 MYLK MYO5A NACA NAGK NCF1 NCF4 NCOR1
NCOR2 NEUROG2 NFAT5 NFATC1 NFATC2 NFATC3 NFATC4 NFE2L2 NFKB1 NFKBIA NFKBIB NGFR NHERF1 NOL3 NOS1 NOS3 NPHS1 NPM1 NR1I3 NR3C1 NR4A1 NRGN NTRK1 NTRK2 OCLN
OLIG1 OPRD1 OPRM1 OPTN OSBP P2RX6 P2RY1 PA2G4 PAK1 PAK2 PAX3 PDC PDCD4 PDGFRB PDPK1 PDX1 PEA15 PER1 PFKFB1 PGR PHF20 PIK3R1 PIKFYVE PIN1 PIP5K1B
PITPNM1 PKD2 PLA2G4A PLAU PLCB1 PLCG1 PLCG2 PLD1 PLD2 PLEKHG5 PLK1 PLN PNPT1 POLR2A PPARA PPARG PPP1R12A PPP1R1A PPP1R1B PPP3CA PRDX6 PRKAA1 PRKAA2 PRKCA PRKCB
PRKCD PRKCE PRKCG PRKCI PRKCQ PRKCZ PRKD1 PRKD3 PRKN PRLR PSMA3 PSMC5 PTEN PTK2 PTK2B PTPN11 PTPN5 PTPN7 PTPRR PTTG1 PXN RAB11A RAB11FIP3 RAB4A RAC1
RAD9A RAF1 RAG2 RALA RALB RALGAPA2 RANBP3 RB1 RBCK1 RCAN1 RDX REL RELA RELB RET RFC1 RGCC RGS10 RGS4 RHOA RHOQ RICTOR RPS3 RPS6KA1 RPS6KA3
RPS6KA5 RPS6KB1 RPS6KB2 RRN3 RUNX2 RYR2 S100A11 SEC63 SET SFN SFPQ SGK1 SH2B2 SH3BP2 SH3GL2 SHC1 SIK1 SIK2 SKAP1 SLC10A1 SLC12A1 SLC23A2 SLC26A4 SLC2A4 SLC38A3
SLC4A1 SLC6A4 SLK SMAD1 SMAD2 SMAD3 SMAD4 SMAD7 SMARCD3 SMC1A SMPD1 SNAP23 SNCA SOX9 SP1 SPHK1 SPRY2 SRC SREBF1 SRPK1 SRPK2 SRR SSBP3 SSH1 STAR
STAT1 STAT2 STAT3 STAT5A STAT5B STAT6 STIP1 STK11 STK17B STK3 STK38 STK4 STMN1 STRAP STXBP3 STXBP4 SUGT1 SYN2 SYT4 TAGLN TAL1 TAL2 TAOK2 TARDBP TBC1D1
TBC1D4 TCP1 TERT TGFBR1 THOC5 THRB TLX1 TNP2 TOB1 TP53 TP63 TRIP6 TRPC3 TRPC4 TRPV1 TSC2 TTK TXK TYK2 UIMC1 USF1 USP10 VASP VAV1 VAV3
VCP VIM WASF2 WASL WEE1 WNK2 WWOX WWTR1 XBP1 XPA XRCC6 YAP1 YBX1 YWHAB YWHAZ ZAP70 ZC3HC1 ZYX

Gene set: translocation
A type of chromosome rearrangement in which two nonhomologous chromosomes are each broken and then repaired (Experimental Factor Ontology, EFO_0004024)
